Organism: Homo sapiens
Source: miEAA, miRBase Seed family mature

microRNAs (1):
hsa-miR-486-3p

microRNA set: GGGGCAG
